response to Thyroglobulin triiodothyronine
Mus musculus, Gene Ontology annotations

Any process that results in a change in state or activity of a cell or an organism (in terms of movement, secretion, enzyme production, gene expression, etc.) as a result of a Thyroglobulin triiodothyronine stimulus.

Identifier: GO:1904016
Parent terms: is a response to chemical
Child terms with annotated genes: cellular response to Thyroglobulin triiodothyronine (4)
Aspect: biological process
Evidence codes: IEA electronic annotation

Genes annotated directly (2):
- Slc2a1 (solute carrier family 2 (facilitated glucose transporter), member 1): involved in, IEA
- Glb1 (galactosidase, beta 1): involved in, IEA

Further genes annotated to more specific terms (4):
Inhbb Ncoa1 Ncoa2 Ncor1
